microRNA set: NONMMUG038361
Species: Mus musculus
Database: miEAA, NPInter mature

microRNAs (8):
mmu-miR-3473a mmu-miR-423-3p mmu-miR-6921-5p mmu-miR-330-5p mmu-miR-882 mmu-miR-185-5p mmu-miR-1224-5p mmu-miR-326-3p
